# PCID2 (PCI domain-containing protein 2)

Organism: Drosophila melanogaster
Source: TransmiR v3, ChIP-seq

Level 1: binding at a predicted promoter (1):
- dme-mir-10404
